Organism: Bos taurus
Source: Gene Ontology annotations
Aspect: molecular function
Evidence codes: IEA electronic annotation; NAS non-traceable author statement

Genes annotated directly (3):
- APOA5 (apolipoprotein A5): enables, IEA
- APOC2 (apolipoprotein C2): enables, NAS PMID:18635818
- APOH (apolipoprotein H): enables, IEA

GO term: lipoprotein lipase activator activity
Binds to and increases the activity of a lipoprotein lipase, an enzyme that catalyzes of the hydrolysis of a lipid within a lipoprotein.
Identifier: GO:0060230
Parent terms: is a lipase activator activity
